sno(s)RNA metabolic process
Dictyostelium discoideum, Gene Ontology annotations

The chemical reactions and pathways involving snoRNA, small nucleolar RNA, any of a class of small RNAs that are associated with the eukaryotic nucleus as components of small nucleolar ribonucleoproteins. They participate in the processing or modifications of many RNAs, mostly ribosomal RNAs (rRNAs) though snoRNAs are also known to target other classes of RNA, including spliceosomal RNAs, tRNAs, and mRNAs via a stretch of sequence that is complementary to a sequence in the targeted RNA.

Identifier: GO:0016074
Parent terms: is a RNA metabolic process
Child terms with annotated genes: sno(s)RNA catabolic process (2); box C/D sno(s)RNA metabolic process (2); box H/ACA sno(s)RNA metabolic process (1); sno(s)RNA processing (9)
Aspect: biological process
Evidence codes: ISS sequence or structural similarity

Genes annotated directly (1):
- fbl (rRNA 2'-O-methyltransferase): acts upstream of or within, ISS

Further genes annotated to more specific terms (9):
- DDB_G0291310 (hypothetical protein)
- DDB_G0276783 (hypothetical protein)
- DDB_G0271396 (hypothetical protein)
- DDB_G0271832 (hypothetical protein)
- exosc10 (3'-5' exonuclease)
- DDB_G0279755 (OB fold-containing protein, nucleic acid binding)
- DDB_G0284053 (hypothetical protein)
- nola4 (DKCLD domain-containing protein)
- DDB_G0291328 (hypothetical protein)
